Organism: Drosophila melanogaster
Source: Gene Ontology annotations
Aspect: biological process
Evidence codes: IBA biological aspect of ancestor; IEA electronic annotation; ISS sequence or structural similarity; NAS non-traceable author statement

Genes annotated directly (17):
- CG11164 (uncharacterized protein): involved in, IBA
- CG30105 (uncharacterized protein): involved in, IEA
- CG8777 (uncharacterized protein): involved in, IEA
- Csl4 (Csl4): involved in, NAS PMID:26389589
- Dis3 (Dis3): involved in, NAS PMID:26389589
- ldbr (lariat debranching enzyme): involved in, IBA
- Mtr3 (Mtr3): involved in, NAS PMID:26389589
- Mtr4 (Mtr4 helicase): involved in, IEA; IBA
- RNaseX25 (Ribonuclease X25): involved in, IBA; IEA; ISS PMID:15345744
- Rrp4 (Rrp4): involved in, NAS PMID:26389589
- Rrp40 (Ribosomal RNA processing 40): involved in, NAS PMID:26389589
- Rrp42 (Rrp42): involved in, NAS PMID:26389589
- Rrp45 (Rrp45): involved in, NAS PMID:26389589
- Rrp46 (Rrp46): involved in, NAS PMID:26389589
- Rrp6 (Rrp6): involved in, NAS PMID:26389589
- Ski6 (Ski6): involved in, NAS PMID:26389589
- tst (twister): involved in, IEA

Complexes and other annotated entities (2):
- Nuclear exosome: involved in, NAS PMID:26389589
- Cytoplasmic exosome: involved in, NAS PMID:26389589

Further genes annotated to more specific terms (126):
Cpsf73 cuff LSm1 cu Smg5 lncRNA:marge Cnot4 Ge-1 Trf4-2 EloC me31B P32 Wdr82 defl Upf1 Not11 Lsm10 CG6576 Pos CG31759 pix RpLP0-like Pabp2 IntS14 CG15262
DCP1 IntS4 Dcr-2 Fen1 IntS2 Tudor-SN Swt1 Pym smg pcm cup Edc3 Lsm11 CG7907 CG6700 Dis3l2 IntS11 Rcd-1 aqz EloB DIP1 CG10214 CG1677 Cbp20 armi
Rai1 UbcE2M asun CG6729 Dcps Zcchc7 Cbp80 Pp2A-29B Rga gw CG3909 Cul3 Dora IntS9 Patr-1 UK114 nompA omd mts IntS10 Pop2 mago SmE Not10 sqd
IntS6 Upf2 IntS3 mkg-p Regnase-1 Ars2 mir-14 Zpr1 CG3857 su(sable) Sym Not1 Pof PAN2 twin Son PAN3 angel Cpsf100 SmF IntS1 SNRPG LSm7 Smg6 CstF64
Rat1 CG17768 Trf4-1 zld rump roq rnh1 AGO1 IntS12 nonC Ire1 Tailor DCP2 pelo PNPase pum Tis11 CG32533 IntS8 Suv3 Not3 SmD3 Upf3 aub Rcd-1r
SmB

GO term: RNA catabolic process
The chemical reactions and pathways resulting in the breakdown of RNA, ribonucleic acid, one of the two main type of nucleic acid, consisting of a long, unbranched macromolecule formed from ribonucleotides joined in 3',5'-phosphodiester linkage.
Identifier: GO:0006401
Synonyms: RNA breakdown; RNA catabolism; RNA degradation
Parent terms: is a RNA metabolic process; is a nucleic acid catabolic process
Child terms with annotated genes: mitochondrial RNA catabolic process (5); mRNA catabolic process (100); miRNA catabolic process (8); rRNA catabolic process (7); snRNA catabolic process (2); sno(s)RNA catabolic process (2); tRNA decay (7); DNA replication, removal of RNA primer (2); polyadenylation-dependent RNA catabolic process (2); RNA surveillance (38); CUT catabolic process (5); lncRNA catabolic process (2); pre-mRNA catabolic process (3)
